Organism: Rattus norvegicus
Source: Rat Genome Database disease ontology annotations
Evidence codes: ISO sequence orthology

Genes annotated directly (2):
- Mfhas1 (multifunctional ROCO family signaling regulator 1): ISO PMID:9973190
- Mmp21 (matrix metallopeptidase 21): ISO from CTD PMID:16984259

Further genes annotated to more specific terms (1):
- Mtap (methylthioadenosine phosphorylase)

Disease: fibrous histiocytoma
A benign tumor composed, wholly or in part, of cells with the morphologic characteristics of HISTIOCYTES and with various fibroblastic components. Fibrous histiocytomas can occur anywhere in the body. When they occur in the skin, they are called dermatofibromas or sclerosing hemangiomas. (From DeVita Jr et al., Cancer: Principles & Practice of Oncology, 5th ed, p1747)
Identifier: DOID:4415
Synonyms: Benign Fibrous Histiocytomas; Cutaneous Histiocytoma; Cutaneous Histiocytomas; Dermatofibroma; Dermatofibromas; Fibrous Histiocytomas
Parent terms: is a histiocytoma
Child terms with annotated genes: diaphyseal medullary stenosis with malignant fibrous histiocytoma (1)
